Organism: Homo sapiens
Source: Enrichr library Jensen COMPARTMENTS
Set type: proteins located in a subcellular compartment
Resource: http://compartments.jensenlab.org/

Genes (9):
- BUB1 (BUB1 mitotic checkpoint serine/threonine kinase)
- BUB1B (BUB1 mitotic checkpoint serine/threonine kinase B)
- CCNB1 (cyclin B1)
- CENPF (centromere protein F)
- NDC80 (NDC80 kinetochore complex component)
- PLK1 (polo like kinase 1)
- SKA1 (spindle and kinetochore associated complex subunit 1)
- SKA2 (spindle and kinetochore associated complex subunit 2)
- SKA3 (spindle and kinetochore associated complex subunit 3)

Gene list: Condensed chromosome outer kinetochore
